Organism: Schizosaccharomyces pombe
Source: PomBase single-locus phenotype annotations

Genes whose perturbation gives this phenotype (1):
- wee1 (protein kinase Wee1): wee1-50 (amino_acid_mutation, Not assayed or wild type, microscopy) PMID:29813053

Phenotype: increased rate of primary cell septum biogenesis
A cellular process phenotype observed in the vegetative growth phase of the life cycle in which the rate, or speed, of primary cell septum biogenesis is increased.
Identifier: FYPO:0006834
Synonyms: increased rate of primary cell septum biogenesis during vegetative growth; increased rate of primary septum biogenesis
Parent terms: is a abnormal primary cell septum biogenesis
